MBD4 (methyl-CpG binding domain 4, DNA glycosylase) (part 3 of 5)
Homo sapiens, TFLink, small- and large-scale evidence

Targets, continued:
ARHGAP19, BMP2K, ATP1A1, VARS1, DNAJC18, XPNPEP3, FOXO3, ZNF620, TOMM20, RAB5B, SAT2, RHOD, MRPL11, FOXK1, SGCB, LIN37, SERINC1, TLR4, KCNK2, MAF, PGAM5, RRAGD, KIZ, SFRP1, MEIS2,
DAPK2, STX18, TNNI3K, PDZD7, TLE6, BAALC, NELFCD, MRPS16, ACAD10, FSTL4, MYO1D, UNKL, RBM34, ZNF701, TRIM6, INO80D, HMMR, CTDSPL2, SYT9, LAMTOR2, GUCY2C, DOP1B, CLN3, PIK3C2A, NIBAN1,
ABCB7, SLC35B4, CYP4F11, ANKRD23, FGF22, CCT5, GPER1, ATAD2B, C20orf96, ZNF286A, SDF2L1, TREM1, HOXA7, WTIP, MTSS2, EPB42, PLLP, KITLG, UBASH3A, SLC30A5, ZNF439, ACOT1, CRIPAK, RAB5A, BOLA1,
SCAF8, SEMA6C, APOL6, EML6, HOXD8, GNL1, FAM117B, OSBPL6, MICU3, RGS2, C20orf203, NADK, FNBP1, PSMC3IP, B3GNT8, PLCG1, FGR, CFAP299, HAUS4, ITGB3BP, ADAM17, ARHGEF12, EPHB2, TLNRD1, TERB2,
SIAH2, RECQL5, SPSB2, SYNE1, RNF181, GMNC, SNRPD2, APLN, CAPG, DCAF1, MAN1C1, TRIM47, RAD9A, MT-ND3, TSLIG3C, NSUN3, WWP2, SH2B3, SWAP70, LIX1, KCNA2, TM7SF2, POU3F2, DNAJB12, RCN2,
ARPC3, ZNF497, KRT32, VPS33A, GNL3, TTC38, RPS6KA6, SLIT2, CDKN2C, CLU, SNRNP48, GARIN3, RFNG, SESN2, CREB3L4, ZMYM5, GINS2, SEC23B, ZBTB9, FAM156A, SFTPA1, NDUFC2-KCTD14, CIMIP2C, SKIC2, DTD2,
ZNF503, TEDC1, CORO7-PAM16, ZKSCAN2, TNFRSF6B, PDGFRA, SFTA3, CMTM8, FAM114A1, ZNF280A, MYO9A, TMEM260, HNRNPH1, AUTS2, RNF168, RBM27, KRTAP10-3, GPC1, KCNC4, CSF3, LRRC38, FEM1C, TTF2, HAS3, FBXL12,
RASA2, SLC39A4, MED6, C10orf55, PPM1G, ESCO2, DARS1, MARK1, H1-0, ACP2, DLX2, LONRF2, CHCHD1, CMPK1, CLEC17A, MED4, PITX1, ASTN2, LARP4, U2SURP, UCK1, PRPH, PRKAA2, SMIM10L2A, PRMT7,
CMTM2, POMZP3, MGAT3, DLG1, BTG3, VTCN1, APOE, VSTM4, HPCA, TARS1, SSPOP, KCTD20, RTTN, TMEM167B, CTNNA2, GDF5, AKAP11, CYB5R4, FBP1, CD36, HUS1, NRDC, CARHSP1, ADPRHL1, ART5,
HDAC10, CCDC69, WDR81, RBM48, ZNF624, NOS1AP, NDNF, DGCR6L, ASPH, EIF2AK4, SAP30, GYPC, FAM89A, CEBPD, PPP2R5E, CCL4L1, OLIG1, RALGAPB, ADGRD2, SYNPO2L, CHIT1, NLRC4, SSU72, PEAK1, NUP107,
RBBP9, SEMA3F, ATP1B1, BEST4, RASGRP3, ZNF614, COX19, CTH, NFATC4, SLC46A1, LARGE1, SEMA4G, HMCN2, CNOT6L, IQCK, PTER, TFCP2, MAP1S, ASCC2, RBPMS, TTC21B, PAN2, TMEM245, RMND1, PRICKLE1,
BRF1, SRRT, RAD51AP2, BAG3, MKX, LHPP, MRPS14, ZNF260, OLFML2B, CAMK2G, XXYLT1, UQCRC2, SLC36A1, PKNOX2, IGSF1, OXT, B3GNT2, RNF216, MED27, CRKL, HAMP, DCLRE1A, FNDC4, ZBTB3, GNB4,
SEC61A2, LAMP3, TRAV5, SLC7A6OS, EIF3F, PTPRU, ZFYVE19, KIF5A, GEMIN6, TSPOAP1, SP5, CTSH, ABHD13, EPC2, PROC, NKG7, IDH3G, UEVLD, NFE2L3, ASB4, BCKDHB, TBC1D30, GSS, MKS1, SLC75A1,
ANKRD39, APIP, LPCAT1, STPG4, SCARF2, ASH1L, GRAMD4, SETD7, CDC42EP3, LPAR1, LTBP3, TRIM72, ACOT2, SLC36A2, TRA2B, ATP11A, LRRD1, PCED1B, GPN2, SLC71A2, FLT3LG, CDK5RAP1, PABIR1, MTMR4, NHLRC2,
TENM3, AZIN1, PREB, ACSM5, KRT18, OR51E2, LUC7L3, TTLL11, BARHL1, CTBS, GALNT10, ELAVL3, TRAPPC10, ONECUT3, ERAP1, ZDHHC13, HRH3, CBR4, MRPS27, IMP4, SDF4, AHCYL1, CKAP2L, SPARCL1, HPD,
MOSPD2, C1orf167, MLLT11, MYOF, CHCHD6, GLTP, CARS2, STRN4, TMEM14C, NINJ2, TMEM81, IRX5, DNAJC14, ATPSCKMT, PLD6, KIAA0825, DLX3, CHD1, OGDHL, IL34, SLC9A6, ATXN1L, ZNF234, NRXN3, ACE,
PRPF3, GPR88, NDUFB4, SMAP1, SMAD6, EP400, TXNRD1, PRKAG2, KIFC3, VSIG10L, IFIT3, ELOVL1, GABBR2, DCPS, MARCKS, ASNSD1, ITGA2, MRPL37, SERTAD1, MRPS25, LDB2, ZHX3, LRRC34, MAN2A2, MAF1,
TLR10, ANKRD40CL, KIF12, L3MBTL4, GPR35, BAP1, KRT8, MYO19, ZNF232, NUDT8, NUDT19, C22orf23, CHST8, NUDT15, SLC2A3, ZNF600, PHF10, ARF6, PRSS23, FCRL5, NAA38, NTSR1, NSMAF, DLL3, VPS29,
PPP2R1A, HTRA1, SLC9A8, CENPX, AADAC, PIGB, MYH7B, C20orf141, PDCD4, COQ5, NOB1, TMEM50A, APOL1, APEX2, IRF9, SSR1, UQCRB, DNM2, OXR1, ASMTL, VPS35, INTS8, DHX57, ZFP69, GSTCD,
PTPRCAP, NXPH2, CLEC16A, CUL1, TUBGCP4, PCNX4, ZC3H11A, STPG2, EBI3, NDUFA12, NUP133, WDR44, PDZD8, IMPA1, TNFRSF1A, TESC, ZNF280D, STEEP1, EPCAM, CRTAC1, DUSP4, UGT2B10, COQ6, WDR11, SCO2,
POFUT4, JTB, FBXL13, DHDH, TRNT1, IMPDH2, B4GALT4, MPC2, BCLAF1, COPS6, MSH6, NPL, USB1, PRR5, MLEC, POLD2, KIF1A, CCDC124, DPH7, GLRA1, KRT3, NAV1, ARHGAP25, CERS5, FAM162A,
SAPCD2, KCNIP4, VEGFD, KRTAP4-12, EXOSC4, PDHB, FIMP1, ZNF107, SLC25A2, GLRX5, THAP11, KLHL42, LRPAP1, ZBTB22, IRS4, MTHFD1, IQUB, RHEB, SH2D4A, FBXO2, FBXO21, LGR5, MTX2, VDR, KDM4B,
PLAC9, RBM17, TFPI, PTPRD, PLA2R1, PDCL3, DCAF7, CHD8, RBM5, STARD9, ZMYM2, AGRN, TMEM217, TNFSF14, ZNF140, TRIM4, TIMM13, MRPL49, CHD9, RAB42, PPP1R13B, SSTR2, RIC8A, RFFL, PTK7,
PCDHB4, ZBTB43, RYBP, FBXO5, MT-ND4, ZNF649, GTF3C1, TSPAN13, LMO7DN, TCEAL9, OPN3, RGP1, MEAF6, RTL10, ZNF879, STEAP1, HYAL1, TESMIN, METRN, F5, RIF1, COL8A2, C1QA, SMIM26, PKD1L1,
CHGB, C1orf122, TTC23, TYW1B, VSIG10, SMYD4, ZNF724, ARPC4, SP2, CSPG4, NUBPL, VMP1, TPD52, MAN2C1, SCD5, SLC9A1, MIDN, GLI1, MS4A14, TRAJ10, SMIM12, ZNF736, VSIG1, TYW2, KDELR3,
TWF1, DTWD1, CCDC110, ZNF569, MAMLD1, ENC1, PSMG3, WDR38, SP140, GALNT4, EEF1A2, FSD2, SMC6, TMBIM4, SH3BGR, PAPOLA, HCN2, FZD7, ZNF562, PRSS27, ZC3H18, VWA7, TTC39B, GPBAR1, MRPS30,
LENG1, ALKBH3, KDM5D, FAM241B, PKD2L1, RTN4, CTDNEP1, ILF2, VRK2, RIIAD1, CEACAM8, MPP2, MMRN2, TMX2, CAND1, DCUN1D2, KRTAP4-7, IL11, TOM1L1, COX14, TEX11, TPRA1, F7, EPB41L4B, ZFPM1,
CRIPT, MYH10, IGFBP3, TRBJ1-5, DLGAP2, AP1S3, ZNF747, SLC37A1, RTF2, YBEY, LACTB, HDLBP, GRAPL, VSTM2L, RTRAF, MLF1, GXYLT2, TSPAN18, ARL14EP, ZNF583, POLL, BLK, STEAP2, YWHAZ, LDHB,
DPF3, OCSTAMP, ALDH2, SLC19A2, ADRM1, UBAC1, TRAPPC6A, TMEM171, CEP126, NDUFA11, FBXO41, TP53RK, BTBD2, BTBD10, NOL6, GNG12, BRMS1, ACTG1, MARCO, NMBR, SCGB1D2, RBMXL2, ZNF609, PALLD, SLC2A1,
ARHGEF25, KRT86, ZNF611, PEA15, PSMB5, SAMD12, HAUS7, IP6K2, IKBIP, CXCL1, GNPDA2, ZDHHC2, CLCN7, IDI1, CHST7, CEBPZOS, SEPTIN5, BCL7A, METTL6, ASB7, ACSF2, SERF2, SLC7A7, FPR3, GTF3A,
CCM2L, LRRIQ4, MAPKAP1, ZNF716, ZNF793, TMEM240, SLC12A4, CCDC86, DHX32, SFXN3, ZNF205, BFAR, PHF21A, MELTF, GOSR2, SCRN2, CCNA2, PIK3R3, IKBKG, SLC66A1LP, KANTR, ABCC3, JPH3, SLC26A9, GADD45B,
POLRMT, JARID2, AREL1, QSER1, FOXL2NB, PLA2G6, EXD2, H1-4, CERKL, IGLV3-32, ADGRE2, DPPA4, ZNF423, SLC26A11, FAM120A, COX16, MMADHC, B3GNT3, TIPRL, ST13, C19orf12, TSPAN19, VTI1A, ZFAND5, ZNF141,
CITED4, NYAP1, ZNF646, NNAT, ACMSD, VSIG8, GNAI3, GUCY1B1, GTF2H4, VXN, NCKIPSD, CKM, UTP15, LRRC25, RBPMS2, B4GALNT2, FAM114A2, TRAPPC13, SLC4A1, CAVIN1, DAB1, LGALS4, UQCC4, COX5A, BICDL2,
TBC1D10A, CHPF, TMEM135, AHRR, CFAP251, S100A12, LGR4, TERF2IP, SCUBE1, MEGF9, RNASE6, LCN15, RDH5, TCEAL8, OXTR, ZNF286B, STXBP4, ELAC1, SEC61G, ZNF18, SLC35E2B, COL6A2, ZBTB1, MZB1, KIF3A,
GRB7, ZNF804A, CCL27, TCIM, LBX2, ABLIM1, MFSD11, MZF1, ACBD3, ADAP1, CD2BP2, TACR1, TNFRSF11B, GOT1, RAMP1, HUWE1, MTERF3, SLC25A53, TOX, DMPK, TRIM27, IGHV1-24, TSACC, ISL1, HSD17B6,
ADCY8, H2BC26, FAM219B, VPREB1, CACNA1F, MAPRE1, SMIM19, TSPAN8, TENT2, PRRC2A, RAPGEF6, SCAI, TNFAIP2, PYCR1, FGFR1OP2, GAS2L3, SLC22A23, C6, RGCC, MRPL44, PKP1, CCDC112, USP18, COPRS, OTUD7A,
DKKL1, FANCC, MAP1B, TSR2, NECTIN3, PSORS1C1, NUP42, DSP, MCCC2, CRBN, DAG1, CSNK1G2, IL22RA1, SULT1A1, SCML2, THBS3, ACTL10, ATF7IP2, UBAP1, RIBC1, APPBP2, KCNQ1, ANAPC13, NR2C1, XRCC4,
KANK1, MAP4K1, ITGB2, KANSL1L, CELA3B, WDFY1, TXNDC17, EVI5, ETFA, EIF2AK3, KLHL35, CCDC181, NDUFB5, RTL3, CIMAP3, ATE1, HILPDA, CLDN16, ATP5F1E, CIRBP, NMRAL1, OTUB2, NSUN4, C19orf47, METTL13,
TMEM100, RBM24, UIMC1, TRAJ22, S100A11, ST8SIA5, BEND5, MAGOHB, CDC20, NFATC1, NELL1, PRKCD, ZMYM3, SLC38A1, BLNK, ARHGEF11, GLI3, TPRG1L, SLC35F1, RNASE4, KCNMB3, FRMD5, DPM2, SKOR2, RPL24,
CD248, TBKBP1, BRCC3, PIK3CD, PTGES, TMA16, CCDC68, NUDT4B, ZNF148, HOXC8, NRXN2, C5orf46, MGST2, UBXN6, PARP1, ASAP1, TAFA1, NDOR1, SHQ1, OR2V2, CCDC125, GPATCH4, PKHD1L1, TDRD9, OTOF,
ALDH5A1, PIGA, SLC26A4, SARS2, TARS2, PABPC1, SERPINB5, GNL2, MAST4, MYPN, AAK1, DDX5, ANKDD1A, SPAG7, ADAMTS17, C1orf216, ZFYVE28, ACTA1, FZD10, ALDH3B2, RNF13, CYB561, PTGIR, S100A13, HOXC10,
EFNA5, B4GAT1, ZBTB25, TERF1, GDF9, CLEC7A, TPM2, PPY, DGLUCY, ADGRB1, FAM43B, CCL15, MOAP1, TST, TMEM31, LSM5, SLC2A4RG, C1orf226, KYNU, DZIP1, MCM6, C11orf86, KCNV1, SERPINB11, GREP1,
IPO7, NALF1, SELENOK, CDC42EP2, N4BP3, TMEM126A, SULT1C4, SNIP1, NPFFR1, USP24, NCKAP5L, ZNF227, RAB3D, LCE3A, GPR153, FMO3, CRELD1, PKMYT1, XPO7, PHTF1, GSDMB, ARSJ, ABCG1, RARS2, AAR2,
ADTRP, HSPB8, ZNF775, HBD, HEPN1, SCARB1, LRRC63, CCNY, TFAP2A, TCIRG1, ENDOU, ARL8B, NAPSA, SPATA4, RCC1, YTHDF3, DECR1, AJM1, DLST, TMEM163, LACC1, DHX40, TSPAN33, KCTD9, PHF20L1,
PCED1A, ZNF425, IL7R, KCNG1, PHF2, LSM14B, PARP14, EMP1, TBX15, PPAN, CBX3, CPNE4, CSRNP3, ZNF852, PSMD1, PCLAF, NPAS2, STK11, CLEC12A, TRAJ35, THOC2, PPTC7, RNF14, LINC02898, HCCS,
NCK2, CHUK, KIF7, KLHL18, MAPK8IP1, SEPTIN2, RBM45, SERPINA1, GASK1A, C8G, MANEA, TRIM50, MALT1, SNRPB, PHYH, GIMAP4, TRGV9, JAG2, SARM1, RPL27, RPS9, VAMP1, H2AX, IL2RB, HAND2,
DHDDS, MUC13, AEBP2, LDHC, PDGFB, MYSM1, CDKAL1, ATP5PB, OPRK1, MOSMO, CGN, ZSCAN12, EPHA2, NFAM1, ACTL6A, TMEM120B, CMKLR1, DMWD, TAL1, FRMD4B, CETN2, HCLS1, IMP3, TPMT, COX15,
TBC1D31, SLC44A1, UHRF2, ZNF444, EDNRB, SMYD2, TBC1D16, UAP1, ACVR2A, N4BP2L2, USP6NL, CLN6, DXO, MS4A5, CAST, SFXN5, MYB, MFSD2A, PPIP5K2, CCM2, PCSK9, UBE2O, LIFR, TAF15, GEMIN2,
MICOS10, DEPTOR, TTC9C, PCNX1, LGI2, ATP5F1D, HOXA4, SPAG6, TMSB15A, RCVRN, CNDP2, MT-ND4L, CELSR1, HOXC6, TTC33, ANKHD1, TRBV27, STARD10, CACNA2D1, MGAT4B, CYP4A11, KRTAP4-9, GSR, ACAA2, CEP85L,
NWD1, PROK2, FLOT2, BAG6, MISP, SERBP1, PES1, ARSA, SRSF10, FMN2, TMEM71, RCCD1, TRDMT1, USP11, ZNF878, PHLPP1, CDC37, NOL4L, GAL3ST2, MYOT, VWC2L, DNALI1, RPL7, PBX2, GNG4,
NDUFB8, ZNF223, NKIRAS2, THOC7, IFFO2, C22orf15, MTA2, ACTR1B, CD46, RALB, ABHD17A, PXT1, VARS2, MNMIP1, NEK7, VPS4B, PIK3R4, OSBP, FEZ1, VSX1, NUB1, DCUN1D3, POMGNT2, DNAJC15, ARMC5,
LTK, SOX21, SPATA31E1, METTL18, SDHAF1, KIAA0040, PCDHA8, SMDT1, SIX1, RAB20, PRKACA, SLC1A7, YBX2, NEMP2, PLK2, GPAA1, UBQLN4, POLA1, PIK3R6, FOXI3, IL10RA, STK26, POM121, R3HDM4, CAMKK2,
RORA, TAC1, GAMT, MMS19, ZMYND11, SLC22A5, HMG20A, SLAIN1, UMAD1, CRYBB1, ARID4B, DDAH2, CMIP, PLD5, LILRB4, ADCK5, HIVEP3, LDLRAD4, KRT5, THBS4, KCND3, APC2, METAP2, C1QTNF1, EIF5B,
GK5, PTCD1, SNTB1, MYCBPAP, TCP1, RASL11A, PANO1, TFR2, VPS37A, TRAJ48, RASGRF1, FAM110C, CASKIN1, SALL2, ERCC5, IBA57, SHISA2, HNF1B, CCR8, ATG101, OARD1, PTPN21, ZNF804B, PON1, ARIH1,
TMEM114, RNF175, UBL7, HMX2, FCRL2, PARP4, PPP1R9B, LDAF1, MYO18A, MMP8, AXL, XKR8, CBY2, RRAS, DYRK4, TXNL4A, RPL18, HPS3, CD79B, PAG1, MYCL, XKRX, PACSIN1, AGMO, TMEFF1,
PLCH2, SLC8A1, PDE1B, CLDND2, HVCN1, CD74, DTX3, ADAM9, TGM5, ZDHHC7, TRAJ38, DNAJC8, CCNP, TNKS2, PHLPP2, KLC2, GTF2B, NARS1, MARCKSL1, MXD1, CALD1, PAFAH1B3, GPR174, DHRS7, TMEM141,
LSM2, ACYP1, SOX11, CA10, CELSR3, SELENOS, MCMBP, XRCC2, BBS10, SPESP1, IDO1, PLXNB1, WRNIP1, EEIG2, FAM3A, KRT75, CNEP1R1, ARMC9, STK32A, ARFGAP2, CNOT12, SRFBP1, ZSCAN5A, PPM1D, FLII,
SLC1A2, TMEM42, LITAF, IRX2, DNAJC4, CDC42EP4, ESRP1, ZC3HAV1, NAB1, DCLK1, RYK, WDR59, PLXNA3, TPM3, ALG10B, TRIP11, CA8, PUS7, AFAP1, ZNF491, CTNS, CACNA1A, LMO4, SSX3, SPATA31G1,
ZNF233, SPOCK1, REV3L, NKD1, ZWILCH, ECM1, ZDHHC11B, CSNK2B, SGK3, RBM18, TAF13, PARP6, PCGF2, FNTB, POLDIP2, KCNN4, SNRNP25, LMTK2, TFRC, UBE2W, CHPT1, ARPIN-AP3S2, JAML, RFLNA, ARHGAP33,
RRP36, ZNF300, ERCC6L, IVNS1ABP, VWA1, CDH12, TUSC1, MYEOV, NDUFS8, HRAS, MRNIP, TMEM33, ST6GALNAC3, ANKH, ABTB2, MOXD1, CPM, WHRN, IL17A, CCZ1, DUSP10, C21orf58, ALDH3A2, KIF6, NAF1,
FAM9C, CDK5R1, NHLRC1, NKD2, BRD7, PKHD1, MRGPRE, NAP1L3, ZNF382, MEGF11, HEBP2, LDB3, JADE1, TOR1AIP2, MYO10, NOPCHAP1, DPF2, UBE4B, SULT2B1, TRIM26, ADAMTS14, PI4K2A, TRAV21, SAMD9, SNTN,
YES1, CHODL, MACROH2A1, NCDN, APOL3, ANKS1A, ZNRF2, SLC35B3, MC5R, GLIPR1L1, ADAMTS13, PPME1, ANTXR2, S100A9, CHST3, HRH2, ARHGEF2, FAM222B, ZNF134, RAP2C, RNF44, LRRC8B, EREG, MORN5, FBXL15,
DPYS, ABHD2, HACL1, LAYN, DDX31, HESX1, MTMR10, PVR, AQP3, SLC35E1, DNASE1L2, RFX4, ARSB, FAM229B, KCNH6, HSPB3, TGFBR2, SLC34A3, PPP1R27, RAVER1, FANK1, MBOAT7, WDR49, MARCHF6, F12,
GBA2, TOMM5, XPO5, TBX4, PRG4, ZNF268, TGFBR1, PIAS2, YKT6, KIF22, HAGHL, TRIM37, SCYL2, GABARAPL2, GGH, TXLNA, ZNF23, MTOR, CCDC148, ZNF321P, MRPL57, SHISAL2A, SSX2IP, RNFT1, IFNAR2,
THTPA, CCDC172, LY6G6E, MSL1, DERL1, CYP4B1, COMMD6, SHTN1, GPR84, SELENOP, TTR, KSR2, SHOC2, PPM1A, UQCRQ, CPNE3, TMEM219, PARL, ZNF124, DDX46, SNRPF, TRAJ42, CTDSP2, CPNE5, HOXB3,
ZFC3H1, MRPS18B, LGR6, C11orf71, TRDV1, FAS, C11orf21, CRACDL, SELENOT, SMURF2, ADGB, TAAR5, ARPIN, H2AC7, HELQ, MYRIP, IL1R1, HSPA8, SLC38A8, GALNT17, ERGIC3, DDX21, LRRC20, PKD2L2, FAM241A,
SHISA7, MYH9, ARHGAP11A, GIT1, LRRC32, SNX7, SYDE1, RAB3B, FBXO3, ARSK, UBE2V1, ZSCAN10, RTEL1, MAP2K7, INO80, JMJD7, FCRLB, MED1, TIGAR, NOAZFP, SPOPL, ZNF136, BNIP2, KLF16, TRIOBP,
EVA1B, ZNF561, PER3, OR13G1, ESS2, SRRM2, TBC1D24, TAGLN3, KCNMB4, ZNF714, TTC1, TPTE, PIAS3, JOSD2, IARS1, LRRC47, ZC3H14, ATG4D, RTN4R, CYB561D1, BRD3, BTRC, YIF1B, LIPT1, GPD2,
GOLGA2, EEF1B2, BCL7B, ZBED6, ZNF792, CDH5, EEF1E1, CH25H, BLTP2, TRAPPC8, ADM, IL17RB, LONRF1, LOXL2, BFSP1, CYSLTR1, CNKSR3, CEACAM1, DRAP1, ADPGK, WFDC2, OSR1, DVL3, ZC3H12C, NFIA,
SH3BGRL3, CALML4, SELENOO, FSTL5, TM2D2, KIR3DX1, PSAP, RMDN2, TRAV17, CLMN, MRPS15, COA5, SPMIP6, SLC13A2, ZNF385C, CFAP300, KCNQ4, TWSG1, GFY, CTXN1, CYP39A1, SRCAP, YWHAB, PLPBP, CFAP107,
GBA1, CYREN, AMPD3, ELANE, INKA2, PNPT1, PXDN, MAX, PLAAT2, SLC25A19, ADAMTSL1, GLCCI1, PPM1F, POMP, ZNF610, EXOSC2, ACTL6B, ANO6, NEK4, ABCA9, RB1CC1, ATAT1, TMPRSS4, ACTG2, CMSS1,
CEPT1, TMEM63B, ZNF780B, STK33, DNAJC30, COX11, PC, NRSN1, PDLIM3, CCND2, NTMT1, CCND3, SYK, PLPP5, PRLR, TSGA10, APP, KIF3C, CCDC146, ZNF749, ALS2CL, GSTM4, FLNC, DLGAP3, SPATA2L,
C19orf53, FKRP, CCR2, CNR2, SCYL1, SRD5A3, INKA1, SECTM1, PAQR7, UNC79, FGD2, DIAPH1, CYP4F22, TMEM65, BAD, ACAD8, C1orf116, TP53INP2, CCL20, SLC35G6, TAF7, C12orf57, ZNF578, TMEM41A, CCDC74A,
TRABD, RHBDD2, PPP4R1, NFS1, CORO6, SPRYD4, TMEM238, GPX4, CBLL1, CADM1, MAPDA, TAX1BP3, ZNF606, PLCXD2, FGF12, GPATCH11, HIRA, ZDHHC8, LSMEM1, RIT1, SH3YL1, SSH3, HRH1, ZNF460, GCN1,
FAM151B, PURA, EXOG, SCAMP4, PLEK, NDUFA8, HS3ST1, TRAT1, CYB5B, ANTXRL, RGS1, CREB1, AKAP1, EXOC5, ATP5PF, HHAT, FAM184A, FOXA3, DLGAP4, AKAP19, PM20D2, KCTD11, SIRPB1, DYM, TACC1,
BHLHE22, GSTZ1, LRRC8D, ZBTB38, ADGRB3, IGLV7-43, CFTR, CD22, NCSTN, PRKCH, MTFR2, MAGEE1, INAFM1, DYNLRB1, BBOX1, NT5M, NR1H4, FLVCR2, PAX2, EXOSC8, SLCO2A1, PRKAB1, ZAR1L, SERTM2, POLN,
FBXO36, ADAP2, ECPAS, MRPL27, RPS19, SURF6, HAUS8, RBM46, YTHDF1, CCL26, FLRT3, SRGAP3, NOP53, NANOS3, DOK2, DOCK11, HSP90AA1, TUSC3, SCAMP2, KCNJ11, FUBP3, OTULINL, MYT1, CNOT9, ZNF512B,
FOXO4, G3BP1, ARPP21, GCNT2, CPEB3, USP35, ZNF267, MYBPH, NOA1, ATP11B, CHRM2, AJUBA, NUP160, LIAT1, URM1, DLX1, RGS16, CLPB, FARS2, ADA2, SUMO1, GNAT1, PASK, RHOT2, TOMM22,
ATP6V0C, MRAS, NHLH1, C3orf70, CD274, ILF3, PSPH, ZNF284, ITGA9, TFAM, TEX264, MTCP1, GPR107, ITGB8, RLN2, RAB7B, ACTR10, PDF, ZNF544, MMP10, ARPC2, SORL1, PURB, ELL, RRAD,
ORMDL1, TRAV36DV7, DKK1, MYCBP2, THSD7B, ZNF597, DHRSX, HPCAL4, LRAT, ESR1, PRSS58, ZNF567, ZNF658, RTL8A, SIK3, LIMA1, MAD2L2, LACTB2, MUC5B, DBR1, PDE5A, RIMKLA, AARS2, TRBV2, IGHV3-23,
FCMR, NME3, DBNDD1, VTN, ZNHIT1, ZNF114, KDM6B, CD79A, NUDT16, IPO11, FKBPL, CPT1C, PLAAT3, HSPA4, NKTR, MYOCOS, POLR2G, NRBP2, STK38L, FXYD5, CYP46A1, PPFIA2, BSG, ZNF844, PSMC1,
CAND2, TMEM128, CRYZ, DIS3L, ZNF688, MOGAT1, LY6E, RPL19, FRZB, ATP5MC2, C1QL4, RLF, THNSL2, ZNF274, CCNYL1, URGCP-MRPS24, PSMD4, GMEB1, SERP2, MLXIP, NR1D1, PHAF1, ANKRD33B, DDX1, PLXDC1,
JAK2, SLC39A2, MRPL52, RDH13, ZNF761, UNG, AKAP17A, MVP, DCTN3, PXN, ECHDC1, DNAJC10, CFAP206, PTHLH, OGN, LRRK2, SMIM33, AIF1, BRICD5, KIF16B, PM20D1, ZNF532, DOC2B, UBE2K, ECE1,
MAPK7, CISD2, DEMA1, KRABD4, ACTR5, CAPZA1, C1QL3, CCDC88A, GPSM3, PDAP1, VAC14, PIGL, TYMS, FAM174B, MINDY4B, AFF2, PLXND1, TRRAP, ZNF33B, PCGF6, NEK9, NUDT16L1, NRIP2, FAM218A, MXRA8,
RAMAC, SERINC4, THUMPD3, GDI2, ADGRG1, RBBP7, ARHGEF38, PHGDH, ATF2, ARL6IP6, LRRC8E, PPP1R3F, CCDC89, PPP6R3, LRRK1, NEUROD1, FARP2, EFR3A, HDAC5, NT5DC3, MMUT, NBPF26, PIP4K2B, AKAP6, IL27RA,
PHF11, HMGCL, FAM181B, LRRC24, STMN3, SPIB, ZNF385B, GJA8, NUTF2, RIMS1, WASF3, ERLN, NIFK, TDRKH, CRLF3, TMEM139, CARNS1, MRPS31, UBIAD1, ZNF625, COL13A1, CLRN3, BANF2, CLDN11, GOLIM4,
LCMT1, USP48, UPP2, VASH1, CLP1, CHRNA9, CPB1, PAOX, WASHC5, TMEM272, C1orf159, KRCC1, E2F7, SAXO6, SAMD5, UBTD2, FCHO1, TTC31, FGF21, USP16, STX1A, AGTRAP, ZDHHC17, ZNF431, TBC1D20,
SMIM18, PGGT1B, PROK1, FOXA2, PTH2R, TUBA1B, RCC2, DYNC1LI2, GPAT4, HMCES, RYR3, TAC4, SYT1, POLD1, TUSC2, KRTAP4-2, ARHGAP18, OTUD7B, PALB2, DCUN1D5, TSC22D1, INTS13, CHRDL1, IPO4, FCF1,
NLN, PHOSPHO2, CDC25C, GPR160, IGLV1-47, UBE2J2, HCRT, SPRYD3, CAMTA2, EMC7, NDUFAF6, FUOM, PUM1, FBXL17, CSNK2A2, DIMT1, COPS3, PLS1, CD8A, ADPRM, XPR1, LGALS9, EPC1, RNASEH1, TRMT5,
UBR2, PGAP2, GRTP1, BMPR1B, ELK1, TMEM106B, AP1G2, BST2, MYO3B, CXCR4, IGLC7, RTF1, GDI1, DEFB124, LMX1B, RETNLB, RNF145, EDNRA, ST3GAL6, ZNF44, KAT5, B3GALNT1, RAB21, CRTC2, SKIDA1,
SEMA3E, REST, GPRASP3, MMP14, ATP6V1G2, RHOF, ANKRD44, NEURL2, MSANTD1, KLHL8, PTPRM, USP14, RNF185, CMC2, PNPLA6, ANKFN1, EHD4, ZCCHC2, STK32C, DTX4, PIGH, LRFN3, NANOS1, TGFB1, CHMP2A,
EOLA2, SQSTM1, TNFRSF21, WASF2, KLRG2, DCAF4, ENG, NAA16, PHPT1, P2RY11, COL4A5, DOCK1, HAS2, TAX1BP1, HAS1, DNAJC24, PTH1R, GTSE1, MTREX, STXBP1, DDX19A, YEATS2, TNFRSF10A, AIM2, ANGPTL3,
RFX1, RIC1, CHRM3, NATD1, ABCA2, CFLAR, HMGN5, MYL12A, PCLO, FTSJ1, RPL36, ANGPT2, ANKRD63, ZDHHC14, SMC5, TRIM55, PRDM14, CEP164, ATP2A2, CCDC175, ERCC2, FMN1, ZNF596, C1QL1, RNF115,
MDM4, WDR76, SUMF2, PANK2, SF3B1, GALNT12, RAB3GAP1, ALDH1L2, NEGR1, SCUBE3, GBX1, PCF11, PCK1, CNOT6, RNF225, ACADSB, ECT2, TRAJ47, SEMA4D, C2orf68, GLDN, LYSMD2, FHIP1A, DVL1, CELF2,
NRARP, C8orf34, CCL3, CAT, SH2D3C, RBM3, MTRF1, CD96, MIX23, DDAH1, BRAF, TMEM53, MFAP4, SSC4D, IFITM10, POLM, KLRC1, DCP2, PRR5-ARHGAP8, NPR3, MARCHF3, KCTD16, PCSK4, MYO7A, HNRNPC,
GH2, DOT1L, SMKR1, CCN4, SH3BGRL2, EMC3, AHCY, BAG1, CCDC150, LZTS1, VPS13A, PSRC1, SYT11, PROB1, CNP, C11orf96, BCKDHA, UXS1, THAP10, RBM33, CCDC33, FOXC1, ARMC2, TATDN2, CASP6,
LY9, PCMTD2, KCNQ3, SIRPB2, SHANK2, HSF2BP, BAZ1B, TTC7B, RHNO1, FBXW7, NSL1, SLC33A1, TP53TG5, CEACAM16, SYNPO2, RXFP4, ZDHHC21, RHBDF1, MAP3K13, TMTC4, KLK1, CYBRD1, DAD1, SUCO, ZNF880,
UCHL3, SH3BP5, HDAC8, PI4KA, POP4, CDC5L, ZKSCAN5, EFHB, RAB11FIP4, FUT4, LMAN2L, ZNF474, PAPSS2, MCRS1, GNMT, TLL2, SERPINA9, MRM1, BBIP1, SRRM4, TOGARAM2, RPS24, UFC1, FANCD2, ACTC1,
MBOAT2, ZNF318, TIGD4, PTGS1, STUM, DLEC1, LRATD2, SDHA, SMARCA2, FHIP2B, NRN1, CATSPERD, MRPS22, CEP295, METTL23, NSMCE3, SKA1, L2HGDH, CTHRC1, RAPGEF3, CHTOP, CSK, ASGR1, DMXL1, NCK1,
CLIC5, PABPC5, CXCL8, TMCO2, DNAJC2, MAD2L1, SCIMP, OTUD6B, MAP2, CTC1, ARFGAP1, HSPA2, CUX1, TRIM6-TRIM34, RINT1, TRAJ11, LTB, THAP6, BCO1, ZCCHC8, SLC17A6, IGLV6-57, ELOVL4, C2orf81, SCN8A,
CCDC87, CDCA7L, PAICS, HMOX2, PWP2, ATG2A, IFT22, RAB3IL1, RABGAP1, PPIG, ZNF655, GPR173, KCTD10, ZNF343, MDH2, PPP2R5B, CD5, ZBTB35, XPO1, ATP5MF, NCALD, DPYSL2, ARV1, ABHD15, ANXA2R,
BCKDK, NIPAL1, EFTUD2, ABI3, SCAMP3, C1orf174, RPL22L1, GUK1, PTEN, SMAD7, SCPEP1, ARMC10, SLC25A15, KIAA0586, COCH, FASTK, ACTN4, IL2RG, TIGD1, TMEM70, SGCA, SERGEF, BAMBI, ETFDH, FYB1,
AMN1, OLFML2A, DDB2, POGLUT2, TMPRSS7, TAS1R2, RAB27B, PARN, EMP2, VIPAS39, INTS6, HMG20B, ATP6V1G3, ZNF589, CTSK, DGKI, MAP3K7, NDUFS7, MAJIN, MMD, RAB9B, LRRC15, NDEL1, GAD1, KRT6A,
IL4I1, COL6A6, SBK3, GINS4, ZNF671, CPPED1, ZNF175, ZNF410, DOK3, NHSL2, TCP11L2, SMG1, PRDM1, CHRD, IGLV5-45, MICAL2, TMEM132B, SLC11A2, HAUS2, STAMBP, MTERF2, MIXL1, MPP3, CCDC51, CIART,
GATAD2A, SYDE2, HINT3, AIP, FPR1, NXPH1, SACK1D, ATG10, YIPF4, SLC25A5, MROH5, DENND2D, ALKBH4, FBXL3, SIAE, CBLIF, CNTN5, CALR3, QTMAN, HCN3, PPP4R3C, SUN5, SDK2, SGCG, SEMA4C,
SEC11A, PTMA, PEDS1-UBE2V1, SAC3D1, CCL3L1, ANKRD20A3P, HSF2, GPRC5C, LPAR4, ZDHHC18, EFNB2, ATP6AP1, LYZL2, PRKCQ, PTCH2, SNN, C3orf80, CCNDBP1, PHF13, OR10G4, CD302, TSHZ2, ENY2, ACADL, CCDC66,
DRAXIN, MED21, IGSF8, LIPG, SQOR, GLI4, IGSF5, DNAI1, RAB39B, SLC35F6, NCOA6, PLPPR3, IFIT5, CRISPLD2, TXNL4B, LURAP1, C10orf67, MLLT6, PRICKLE4, NMB, SLC27A5, FAM131B, C1orf105, HES5, ST6GAL2,
FAAP100, TVP23B, HES2, UST, FOXP1, FOXF1, PDP1, NALF2, PRIM2, GLS, FAM171A2, CDKN3, SHISA8, CDC42BPG, LRRFIP1, ACER3, RPL3L, VEGFC, STAT4, ROCK2, VPS8, CLNK, ARMCX5, PRMT1, KEAP1,
ENOX2, TMEM109, CARD16, DPH2, IL2, DISP2, KRTCAP3, PMF1, CENPC, YWHAH, GARIN2, RABEP1, ZNF710, PHTF2, E2F3, MYO5A, FIG4, LOC645967, ARG2, SLURP1, ACTL8, R3HCC1L, C1orf232, MIER1, NOTCH2,
ODAD1, ACO1, KDELR2, PAK1, KLRC4, FBH1, RELN, GNA12, MFAP1, FAM76A, PPP1R42, CYBA, OPN4, SLC16A1, PWP1, WDR1, HERC1, ZNF32, P2RX7, PPP1R14D, RXRG, CSNK1D, VEZT, SNAPC5, METTL25,
ERICH3, FLT3, STT3B, CHRNB1, RBBP4, MPHOSPH8, ABHD14A-ACY1, CPN2, BTBD8, ERO1A, SLC12A2, MTO1, HOXC12, UBE2D1, CCR1, KHSRP, PRMT3, CCDC22, EPSTI1, ACOT8, MBL2, CCHCR1, KCNN3, PHACTR4, ZBTB7C,
TRBV12-4, SLIT3, PRKAA1, FCHSD1, DYNC2H1, PTGER1, KCNK9, ZFP36, SUSD2, RND2, BAZ2A, FKBP7, ALOX5, CORO1A, DCBLD1, CUEDC1, FPGT, CCDC18, STARD6, BAIAP2, TMEM86B, CCDC177, ZNF721, TMEM201, HLA-A,
SEC24B, GFRA1, SCGB2A1, TADA1, SCN3B, SNRPD1, INSM1, ITGA8, SMNDC1, TRMT6, MASP1, MINDY1, ANKS1B, PLCG2, CAMK2B, MT1E, KCNC3, TUT7, ARID1A, ACVRL1, CDKN2B, PCDH17, ADAMTS9, DENND10, BECN2,
PDE4D, TBC1D2B, IGHV3-30, GOT1L1, SERPINA3, GPR55, SF3A2, CPEB4, ZFYVE27, RPS2, SMG9, ARFGAP3, ANKLE2, FASN, CRYBG2, VWA3B, OSGEPL1, LRTOMT, CDH23, ATP1A2, PPEF1, CIB2, PFAS, WDR82, ZNF345,
TSPAN31, AUH, LTA, SHC2, PDZK1IP1, RNF138, NOL10, STYXL1, DCAF13, NDUFAF5, CGB2, PIN4, CNOT7, KCNH1, ZFY, SLC2A5, NHS, WDHD1, KRAS, MRPL53, ZNF79, PSMD3, UQCRH, LRRC3C, CD55,
ZNF572, SLX4IP, SIVA1, MANBA, RAB11FIP3, DIO1, IFI44, CCDC185, BABAM1, SMPD1, FGL2, PLEKHG5, NEDD9, LCE2B, PPP5C, DNAJC9, NPHP4, RAD23B, CTSD, GJD3, CCDC88C, CABYR, RAG2, BIN1, FAM78A,
CEP350, GSTM3, UGGT2, GYG1, FNDC5, DBP, NID2, TAB2, SMYD5, DHX16, APOB, USP50, PCNX3, NUP50, SIN3B, TMEM123, DNAH17, RAB33A, FAM227A, GPR162, MMGT1, OTOG, CWF19L1, PDZRN3, COG1,
CROCC, HCST, HMGCS1, DSTYK, ANXA2, RIPOR2, CCN3, TENT4A, ACOXL, TEX30, MUSTN1, SECISBP2, SBF2, FBXW12, TOB1, RRP9, GUCA2A, HELB, MVB12A, IL17RE, SEC31B, PDE9A, SRSF4, MCM3, SLC71A1,
MT1M, AGTPBP1, DNA2, SGIP1, SRSF2, CEP152, HYCC1, CLEC3B, GRID1, HBP1, EEF1D, FSD1L, SMU1, CEP290, POU3F3, NEURL1B, TBC1D13, TMEM106A, TRIM2, ZFP28, UGT2B4, COL11A1, MFAP3L, RASSF4, TKT,
NACC2, RNF227, RAB33B, EML3, COG7, CAPN1, FIBIN, DNTT, OPN1MW, BEND4, KASH5, CKAP2, ALDH1A2, TK2, DISP3, GCH1, RESF1, HGD, IGKJ3, ACSS3, INO80C, PCNX2, CHD4, ERP27, NSUN6,
GMIP, FGF7, IL18RAP, UVSSA, CETN3, RASSF6, SPPL2A, LAMB3, BOLA3, SLC43A3, ULBP1, FNDC1, IGLL5, PTGFRN, LILRB5, TRERF1, BTBD18, STYX, EIF1B, PCSK2, ERCC6L2, TRMT44, TGIF1, TSR1, NONO,
HEY2, TBXAS1, EXO5, SPC24, WDR87, VAX2, NUBP2, EML4, LAMP1, ZRANB2, DIP2B, HARBI1, ST7L, SFXN1, B3GNT4, VAMP5, NSD3, RASSF10, PLSCR2, PIP4K2A, ICAM4, LRRC27, BTF3L4, PGGHG, ZNF707,
GLIPR2, GDPD4, ABL1, VNN3P, YY1AP1, RAPGEF1, GFOD1, GRHL2, ZFP90, CNKSR1, GPRC5B, UBE2U, STX7, SLC46A2, SLCO4C1, STON1, TMEM258, IRF4, TAF12, PDIK1L, CRLF1, DENND3, NAAA, DDIT4L, STK17A,
SOWAHA, TMEM78, YJU2B, PCBP1, GPR15LG, ESF1, RAB2A, EDN2, FASTKD3, TBC1D22B, AMER3, YBX3, ZNF551, ZC3H15, TNFRSF18, HMGCLL1, POLDIP3, TTPAL, SLC35G1, SPICE1, TGDS, CRTAP, TIMMDC1, MEF2D, HIP1R,
NPTX1, TMEM130, TINF2, TCN2, ANKRD12, ZPBP2, SIGLECL1, ERICH4, TSHZ1, IGSF11, NCOA1, SOX2, SMURF1, GATA3, SMIM1, TCEAL3, LPAR2, OPCML, HTR2A, IGFBP7, GRAMD2B, TRIM9, EBAG9, ALKBH5, TMEM154,
SERPINB8, TGS1, CCDC38, RAET1G, ICAM5, MPV17, SPRY2, ANKRD16, AIRIM, ITIH4, FNDC3B, RAB5IF, IL6R, RELT, GGA1, REEP2, TRIM7, SMIM21, MATK, LSM4, TNNI2, CDR2L, UBAP2, BAZ2B, SLC36A4,
ME3, ARC, ATP6V0E2, TWF2, DEFB115, GBP6, TMX4, POLR3C, HDAC7, MRFAP1L1, SCN4A, TRAJ56, HCN4, CARD9, NCF2, TLCD5, SIPA1L3, TUBA1A, PLEKHH3, SPINK7, CD200R1L, TTF1, DPCD, GPRIN2, GPM6B,
LOC102723971, ENOPH1, SMAD4, DOLK, TTC39A, DACT3, ITGA10, EFNA4, PNMA1, NME8, TCAIM, SLIT1, LOXL4, CACNB1, GEM, TMED5, DENND4C, AIMP2, CTNNA1, RNF207, DNAAF5, ACER1, ASTE1, PMFBP1, MEX3B,
BCL2, MAP6D1, COL4A4, EYA1, TCAF2, COMT, PELI3, VPS26B, TRPM7, ZEB1, STAT1, FAM9B, MYPOP, KRT15, LIPE, ALKBH7, GAREM2, RNFT2, LINS1, RNPEP, DUT, POSTN, ATAD5, CYB5R2, ID1
